Gene set: PMC2315691__F1
Species: Homo sapiens
Database: Harmonizome dataset PFOCR Pathway Figure Associations 2023
Description: Complement system and complement regulatory proteins (CRegs) (Pathway Figure Optical Character Recognition, )
Study: PMC2315691
Link: https://pfocr.wikipathways.org/figures/PMC2315691__F1.html
Set type: pathway

Genes (8):
C2, C3, C5, CD59, CFB, CR1, MASP1, MASP2
